Organism: Homo sapiens
Source: ChEA3 tissue library, other lower GI
Content: genes co-expressed with the factor in samples of this tissue

Co-expressed genes (300):
TSEN15 TADA1 CHIC1 MCTS2 MANEA ZBTB33 NEDD1 SLC25A40 ZBTB11 MINDY3 GTF2A1 PPP2R5E CBFB FBXO28 ZBTB6 CACNA2D1 YOD1 LYSMD3 RP11-526D8.11 GNRH1 PTAR1 WDR47 BORA ATAD1 SLAIN2
MYSM1 TMTC3 GNPDA2 ZFP1 FKTN SOCS4 CERT1 ZFP28 CARNMT1 ZBTB41 PRMT3 WDR36 TRAPPC6B ZMYM1 ANKRD13C FAM8A1 RCHY1 ZNF25 DUS4L CPNE3 TAS2R20 ZNF354C GPR180 SGPP1 ELMOD2
TMEM170B GNAQ SMARCAD1 MAP3K2 RB1 FBXO11 ZXDB DIMT1 DIS3 POT1 DCAF17 HSPA13 STAM2 MOSPD2 FHIP2A UHMK1 CCNJ ZNF181 TIGD7 BCLAF1 G2E3 MTX3 TUBE1 PURB GTF2H2C_2
NXT2 INTS2 CALM2P2 PAN3 OSBPL8 ERGIC2 LTN1 NUFIP2 TMEM263 KLHL9 RPE COPS2 GABPA ARPP19 MSL2 POLR2M ZNF146 CGGBP1 RNF138 ARL6 NMD3 TRPC1 TAS2R14 EFCAB7 SLC30A7
GULP1 TRIM33 TMEM106B FASTKD2 WDR35 BBS10 TBCEL SLC30A6 QKI MTMR6 FRS2 ZNF770 WDR5B TRUB1 KLHL28 BPNT2 SNX14 ZDHHC17 MAP4K5 PCNX4 TLK1 RLIG1 TMED8 ETAA1 STYX
RBAK MAP3K7 IGIP IMPACT TRIM23 RFXAP ZMPSTE24 LZTFL1 ATF2 UBE2D3 HAUS6 TNPO1 TMX3 TASOR BROX MBTD1 BAG4 BMI1 RANBP6 ZNF92 MARCHF7 FBXO30 MAP4K3 ZNF449 CRYZP1
RAB11FIP2 RIMOC1 KLHDC1 CLOCK FMR1 GOLT1B SCOC PPP1CB PCMTD1 SLC30A9 MOB1B TBC1D23 SLC36A4 POLI PURG SMIM13 TRAPPC13 JMY NCK1 ADAM10 IPO7 DCUN1D4 ZDHHC2 SYNCRIP AKAP11
EXOC8 AC069282.6 KPNA3 GOPC TAF5 DCUN1D1 KATNAL1 SAMTOR DDX6 ZNF260 USPL1 EPM2AIP1 TMEM184C ABCE1 PRKCI RNF139 HECTD2 MIER1 SMC6 ASF1A PRKAR1A NUP58 TTC14 WDR26 SLC25A36
EXOC5 ZNF17 SYCP2 ITCH ALG6 FAM76B ARMC1 TRMT1L SLC25A46 LATS1 ZNF654 RBM18 ZBTB26 UBXN2B CEP85L IKZF5 RC3H2 ZNF441 LEMD3 ZNF24 ZNF182 ADAM17 RPRD1A GUF1 INSL4
ZNF107 CCDC117 C18orf54 GXYLT1 ZFP69B BNIP2 TMEM123 ZNF624 ZNF253 DNAJB14 SLC35A5 CBLL1 PTBP3 CNOT7 UBA6 SMAD5 SLC66A3 G3BP1 TNKS2 ZBTB1 MAPK8 BRAF APPL1 CUL5 ZNF12
RBM45 IPO11 SIRT1 AFF4 CTD-2623N2.3 RBM26 SMAD4 RCOR3 FEM1C ABHD13 RRM2B PRKD3 CATSPERE ZNF510 YIPF6 MIB1 LARP4 HCFC2 GOLGA8J CCDC82 BIRC2 RBM27 RBM7 MAK16 BCAS2
RP3-468K18.6 ZNF41 RP11-210N13.1 CTC-493P15.2 DPP8 SCYL2 FBXL3 AC008914.1 RUFY2 MFN1 FAR1 FPGT ZNF572 MFAP3 STRN TMED7 SS18 PDE6C AEBP2 MSANTD2 ETV3 PRPF39 C5orf22 ATG4C CHORDC1

Transcription factor: ZXDA (zinc finger X-linked duplicated A)
